Herpes Simplex Encephalitis 7
Homo sapiens, Rat Genome Database disease ontology annotations

Identifier: DOID:9000840
Synonyms: IIAE7
Parent terms: is a Herpes Simplex Encephalitis
Evidence codes: IAGP association of genotype and phenotype

Genes annotated directly (1):
- IRF3 (interferon regulatory factor 3): IAGP from ClinVar; IAGP from ClinVar PMID:25741868 | susceptibility, IAGP from OMIM
